# GO0043552 positive regulation of phosphatidylinositol 3 kinase activity

Organism: Homo sapiens
Source: miEAA, miRWalk GO mature

microRNAs (72):
hsa-miR-150-5p, hsa-miR-32-5p, hsa-miR-26b-5p, hsa-miR-29b-3p, hsa-miR-101-3p, hsa-miR-106b-5p, hsa-miR-200b-3p, hsa-miR-103a-3p, hsa-miR-193b-3p, hsa-miR-146a-5p, hsa-miR-16-5p, hsa-miR-195-5p, hsa-miR-21-5p, hsa-miR-140-5p, hsa-miR-146b-5p, hsa-miR-7-5p, hsa-miR-155-5p, hsa-miR-320a-3p, hsa-miR-142-3p, hsa-miR-335-5p, hsa-miR-29c-3p, hsa-miR-92a-3p, hsa-miR-126-3p, hsa-miR-330-3p, hsa-miR-221-3p,
hsa-miR-29a-3p, hsa-miR-608, hsa-miR-24-3p, hsa-miR-222-3p, hsa-miR-503-5p, hsa-miR-152-3p, hsa-miR-200c-3p, hsa-miR-224-5p, hsa-miR-145-5p, hsa-let-7b-5p, hsa-miR-193a-3p, hsa-miR-652-3p, hsa-miR-877-3p, hsa-miR-223-3p, hsa-miR-148b-3p, hsa-miR-216a-5p, hsa-miR-148a-3p, hsa-miR-146b-3p, hsa-miR-9-5p, hsa-miR-100-5p, hsa-miR-138-5p, hsa-miR-23b-3p, hsa-miR-484, hsa-miR-1-3p, hsa-miR-192-5p,
hsa-miR-633, hsa-miR-93-3p, hsa-miR-215-5p, hsa-miR-181c-5p, hsa-let-7a-5p, hsa-miR-375-3p, hsa-let-7c-5p, hsa-miR-186-5p, hsa-miR-372-3p, hsa-miR-30c-5p, hsa-miR-99a-5p, hsa-miR-217-5p, hsa-miR-744-5p, hsa-miR-194-5p, hsa-miR-19a-3p, hsa-miR-122-5p, hsa-miR-96-5p, hsa-miR-185-5p, hsa-miR-34a-5p, hsa-miR-302d-3p, hsa-miR-137-3p, hsa-let-7e-5p
